Relations of Homo sapiens DSP in MSigDB transcription factor motif sets, through Pathway Commons

DSP has its expression controlled by FOXO4; GTF3A; SP1; TCF3; TEAD1.